Organism: Dictyostelium discoideum
Source: Gene Ontology annotations
Aspect: cellular component
Evidence codes: IBA biological aspect of ancestor; IEA electronic annotation

Genes annotated directly (2):
- scsB (GTP-specific succinyl-CoA synthetase beta subunit): part of, IBA; IEA
- scsC (ATP-specific succinyl-CoA synthetase beta subunit): part of, IBA

Further genes annotated to more specific terms (1):
scsA

GO term: succinate-CoA ligase complex
A heterodimeric enzyme complex, usually composed of an alpha and beta chain. Functions in the TCA cycle, hydrolyzing succinyl-CoA into succinate and CoA, thereby forming ATP or GTP.
Identifier: GO:0042709
Parent terms: is a tricarboxylic acid cycle heteromeric enzyme complex
Child terms with annotated genes: succinate-CoA ligase complex (ADP-forming) (1)
